# hsa-miR-4771

Organism: Homo sapiens
Source: Harmonizome dataset TargetScan Predicted Conserved microRNA Targets
Set type: microRNA
Association: target gene-microRNA associations predicted using conserved miRNA seed sequences
Measurement: association by computational motif search

Genes (187):
FILIP1L, SLC31A1, RPL15, TPBGL, GPR68, LIN7A, EPS8, NIBAN1, CLPB, HYCC2, PPP3CC, ELF5, BDNF, LRRC20, NOLC1, IRS1, VPS52, FAM222A, TSC22D2, ASH1L, DNAJA4, RHOV, ZZZ3, VSNL1, UBE2E1,
CLASP2, TARS3, MYO10, FSCN1, SIM2, UQCRQ, TBC1D8B, MAP1B, CD34, DICER1, ZNF362, APAF1, KY, VPS13B, ZFTRAF1, PLD5, SUB1, BMI1, COMMD3-BMI1, ANK1, HECTD2, TMEM248, CCDC6, MTURN, FAM222B,
PPP1R16B, ARMCX6, KHDRBS1, ERAL1, ZDHHC9, GSK3B, BASP1, USP8, GRIA1, RORA, ENOX2, GSPT1, PRCD, TRAPPC8, SPOCK1, GABRA1, MOB1B, SP3, PTPN20, ADGRL3, SOX2, CCNL1, TES, SH3RF2, USP15,
FZD4, SLC12A5, WAC, BCL11A, SLCO3A1, BEND3, USP7, UGGT1, ONECUT2, TMEM255A, TMEM64, GLS, CSMD2, EGR3, AFAP1L1, MAP4K4, LDLRAP1, MAF, ALCAM, EGR2, SH3PXD2A, ZFYVE26, CPEB2, MYBL1, GABBR2,
MTF1, COG5, HPSE2, ATG2A, USP24, AMMECR1L, VAT1L, MECOM, MEF2C, PEA15, FIGN, CADM2, SHROOM3, EBF1, TRIM41, CREBRF, ARL4D, AGFG1, ADAMTS5, CAMK2B, IRF2, MOSMO, TRIM14, ATP8A2, PRR30,
MOB3C, CLDN11, FBXO33, FBXL20, NR5A2, TMEM181, ZFAND5, SLC16A2, KCNIP3, PAPPA, PTAR1, NAB1, ZFHX4, TRIM3, RIN2, MGRN1, SETBP1, FAM120C, RLIM, SPRY3, TMEM260, POU4F1, MYT1L, HCN4, SLC22A23,
RGS7BP, PKIA, MAP2K4, ARHGDIA, ERG, AKAP5, FNDC5, IFT70A, CAMK2N2, NUFIP2, DLG3, FZD3, KCNK10, CNIH2, SOCS7, PARVA, DSEL, TMEM33, DNAJC18, SRGAP3, LUZP1, SLITRK4, CPEB4, CREBZF, TAOK1,
RUNX1T1, LPP, RAB8B, TNRC6B, CAMK2A, BNC2, NACC2, RAP2B, DOK6, GRIK3, SRRM4, POU2F1

Link: http://www.targetscan.org/cgi-bin/targetscan/vert_70/targetscan.cgi?mirg=hsa-miR-4771
